Organism: Homo sapiens
Source: Harmonizome dataset HMDB Metabolites of Enzymes
Set type: metabolite
Association: protein-metabolite associations by manual literature curation
Measurement: association by literature curation

Genes (103):
- GPAT3 (glycerol-3-phosphate acyltransferase 3)
- ACSBG1 (acyl-CoA synthetase bubblegum family member 1)
- ACOT2 (acyl-CoA thioesterase 2)
- AMACR (alpha-methylacyl-CoA racemase)
- FAR2 (fatty acyl-CoA reductase 2)
- ACAD8 (acyl-CoA dehydrogenase family member 8)
- ACSL4 (acyl-CoA synthetase long chain family member 4)
- GPAM (glycerol-3-phosphate acyltransferase, mitochondrial)
- GLYAT (glycine-N-acyltransferase)
- ALDH2 (aldehyde dehydrogenase 2 family member)
- AWAT1 (acyl-CoA wax alcohol acyltransferase 1)
- DBI (diazepam binding inhibitor, acyl-CoA binding protein)
- DGAT2 (diacylglycerol O-acyltransferase 2)
- ACSBG2 (acyl-CoA synthetase bubblegum family member 2)
- ACSL3 (acyl-CoA synthetase long chain family member 3)
- DGAT1 (diacylglycerol O-acyltransferase 1)
- ECI2 (enoyl-CoA delta isomerase 2)
- AGPAT1 (1-acylglycerol-3-phosphate O-acyltransferase 1)
- SLC27A4 (solute carrier family 27 member 4)
- GPAT4 (glycerol-3-phosphate acyltransferase 4)
- ACSM1 (acyl-CoA synthetase medium chain family member 1)
- FABP2 (fatty acid binding protein 2)
- ACSM2B (acyl-CoA synthetase medium chain family member 2B)
- PPARD (peroxisome proliferator activated receptor delta)
- ACBD5 (acyl-CoA binding domain containing 5)
- ACSL1 (acyl-CoA synthetase long chain family member 1)
- GLYATL1 (glycine-N-acyltransferase like 1)
- ACSM5 (acyl-CoA synthetase medium chain family member 5)
- TRMO (tRNA methyltransferase O)
- NUDT7 (nudix hydrolase 7)
- FAR1 (fatty acyl-CoA reductase 1)
- SLC27A3 (solute carrier family 27 member 3)
- ACOT4 (acyl-CoA thioesterase 4)
- ACSM6 (acyl-CoA synthetase medium chain family member 6)
- ACAD10 (acyl-CoA dehydrogenase family member 10)
- MOGAT2 (monoacylglycerol O-acyltransferase 2)
- LCLAT1 (lysocardiolipin acyltransferase 1)
- ACADVL (acyl-CoA dehydrogenase very long chain)
- ACOT9 (acyl-CoA thioesterase 9)
- AWAT2 (acyl-CoA wax alcohol acyltransferase 2)
- PPARG (peroxisome proliferator activated receptor gamma)
- ACADSB (acyl-CoA dehydrogenase short/branched chain)
- AGPAT5 (1-acylglycerol-3-phosphate O-acyltransferase 5)
- ACSF2 (acyl-CoA synthetase family member 2)
- ACSL5 (acyl-CoA synthetase long chain family member 5)
- ACOT1 (acyl-CoA thioesterase 1)
- ACSF3 (acyl-CoA synthetase family member 3)
- GPAT2 (glycerol-3-phosphate acyltransferase 2, mitochondrial)
- DGAT2L6 (diacylglycerol O-acyltransferase 2 like 6)
- IVD (isovaleryl-CoA dehydrogenase)
- AASDH (aminoadipate-semialdehyde dehydrogenase)
- ACBD4 (acyl-CoA binding domain containing 4)
- ACOT11 (acyl-CoA thioesterase 11)
- BAAT (bile acid-CoA:amino acid N-acyltransferase)
- ACOX1 (acyl-CoA oxidase 1)
- DBT (dihydrolipoamide branched chain transacylase E2)
- MECR (mitochondrial trans-2-enoyl-CoA reductase)
- SCD (stearoyl-CoA desaturase)
- GCDH (glutaryl-CoA dehydrogenase)
- LPCAT4 (lysophosphatidylcholine acyltransferase 4)
- ACAD9 (acyl-CoA dehydrogenase family member 9)
- ACBD6 (acyl-CoA binding domain containing 6)
- BRD1 (bromodomain containing 1)
- ACOT7 (acyl-CoA thioesterase 7)
- ACOT8 (acyl-CoA thioesterase 8)
- AGPAT4 (1-acylglycerol-3-phosphate O-acyltransferase 4)
- ACBD7 (acyl-CoA binding domain containing 7)
- PPARA (peroxisome proliferator activated receptor alpha)
- ACSM3 (acyl-CoA synthetase medium chain family member 3)
- ACAA1 (acetyl-CoA acyltransferase 1)
- ACOX3 (acyl-CoA oxidase 3, pristanoyl)
- SOAT2 (sterol O-acyltransferase 2)
- GLYATL2 (glycine-N-acyltransferase like 2)
- HADHA (hydroxyacyl-CoA dehydrogenase trifunctional multienzyme complex subunit alpha)
- ALDH6A1 (aldehyde dehydrogenase 6 family member A1)
- BCKDHA (branched chain keto acid dehydrogenase E1 subunit alpha)
- ACOXL (acyl-CoA oxidase like)
- GNPAT (glyceronephosphate O-acyltransferase)
- BCKDHB (branched chain keto acid dehydrogenase E1 subunit beta)
- MOGAT1 (monoacylglycerol O-acyltransferase 1)
- ACAD11 (acyl-CoA dehydrogenase family member 11)
- ACADM (acyl-CoA dehydrogenase medium chain)
- SLC27A5 (solute carrier family 27 member 5)
- HADHB (hydroxyacyl-CoA dehydrogenase trifunctional multienzyme complex subunit beta)
- ACBD3 (acyl-CoA binding domain containing 3)
- SLC27A2 (solute carrier family 27 member 2)
- ACSM2A (acyl-CoA synthetase medium chain family member 2A)
- ACOX2 (acyl-CoA oxidase 2)
- FABP3 (fatty acid binding protein 3)
- MOGAT3 (monoacylglycerol O-acyltransferase 3)
- SLC27A1 (solute carrier family 27 member 1)
- AGPAT3 (1-acylglycerol-3-phosphate O-acyltransferase 3)
- ACADL (acyl-CoA dehydrogenase long chain)
- AGPAT2 (1-acylglycerol-3-phosphate O-acyltransferase 2)
- LIPC (lipase C, hepatic type)
- LPCAT1 (lysophosphatidylcholine acyltransferase 1)
- ACSL6 (acyl-CoA synthetase long chain family member 6)
- ACADS (acyl-CoA dehydrogenase short chain)
- LPCAT3 (lysophosphatidylcholine acyltransferase 3)
- SOAT1 (sterol O-acyltransferase 1)
- ACSM4 (acyl-CoA synthetase medium chain family member 4)
- PECR (peroxisomal trans-2-enoyl-CoA reductase)
- ACAA2 (acetyl-CoA acyltransferase 2)

Gene list: Pristanoyl-CoA
A multi-methyl-branched fatty acyl-CoA that results from the formal condensation of the thiol group of coenzyme A with the carboxy group of pristanic acid. (Chemical Entities of Biological Interest Ontology, CHEBI_51341)
Link: http://www.hmdb.ca/metabolites/HMDB02057
